# ER overload response

Organism: Macaca mulatta
Source: Gene Ontology annotations
Aspect: biological process
Evidence codes: IBA biological aspect of ancestor; IEA electronic annotation

The series of molecular signals initiated by the accumulation of normal or misfolded proteins in the endoplasmic reticulum and leading to activation of transcription by NF-kappaB.

Genes annotated directly (1):
- DDIT3 (DNA damage inducible transcript 3): involved in, IBA

Genes annotated directly: involved in, IEA (4):
EIF2AK3, ATG10, TMCO1, WFS1

Identifier: GO:0006983
Synonyms: endoplasmic reticulum overload response; EOR; ER-overload response
Parent terms: is a ER-nucleus signaling pathway; is a response to endoplasmic reticulum stress; is a cellular response to biotic stimulus
